# PMC5358385-pnas.1701512114.sd07.xlsx-J-Core EMT Genes Up-Reg Taube Et At Al 2009

Organism: Homo sapiens
Source: Enrichr library Rummagene signatures
Set type: gene sets mined from supplementary tables of open-access papers
Resource: https://rummagene.com/

Labelled up (89):
- BGN (biglycan)
- BIN1 (bridging integrator 1)
- CCDC92 (coiled-coil domain containing 92)
- CCN2 (cellular communication network factor 2)
- CDH11 (cadherin 11)
- CDH2 (cadherin 2)
- CDKN2C (cyclin dependent kinase inhibitor 2C)
- CHN1 (chimerin 1)
- COL1A2 (collagen type I alpha 2 chain)
- COL3A1 (collagen type III alpha 1 chain)
- COL5A2 (collagen type V alpha 2 chain)
- COPZ2 (coat protein complex I subunit zeta 2)
- CREB3L1 (cAMP responsive element binding protein 3 like 1)
- CYBRD1 (cytochrome b reductase 1)
- DCN (decorin)
- DDR2 (discoidin domain receptor tyrosine kinase 2)
- DLC1 (DLC1 Rho GTPase activating protein)
- DNAJB4 (DnaJ heat shock protein family (Hsp40) member B4)
- DPT (dermatopontin)
- ECM1 (extracellular matrix protein 1)
- ENOX1 (ecto-NOX disulfide-thiol exchanger 1)
- ENPP2 (ectonucleotide pyrophosphatase/phosphodiesterase 2)
- FADS2 (fatty acid desaturase 2)
- FAP (fibroblast activation protein alpha)
- FBLN1 (fibulin 1)
- FBLN5 (fibulin 5)
- FBN1 (fibrillin 1)
- FERMT2 (FERM domain containing kindlin 2)
- FILIP1L (filamin A interacting protein 1 like)
- FSTL1 (follistatin like 1)
- GLYR1 (glyoxylate reductase 1 homolog)
- GREM1 (gremlin 1, DAN family BMP antagonist)
- HAS2 (hyaluronan synthase 2)
- HS3ST2 (heparan sulfate-glucosamine 3-sulfotransferase 2)
- IGFBP3 (insulin like growth factor binding protein 3)
- IGFBP4 (insulin like growth factor binding protein 4)
- KANK2 (KN motif and ankyrin repeat domains 2)
- KRT81 (keratin 81)
- LMCD1 (LIM and cysteine rich domains 1)
- LTBP1 (latent transforming growth factor beta binding protein 1)
- LTBP2 (latent transforming growth factor beta binding protein 2)
- MLPH (melanophilin)
- MME (membrane metalloendopeptidase)
- MMP1 (matrix metallopeptidase 1)
- MMP2 (matrix metallopeptidase 2)
- MYL9 (myosin light chain 9)
- NEBL (nebulette)
- NECTIN3 (nectin cell adhesion molecule 3)
- NID1 (nidogen 1)
- NR2F1 (nuclear receptor subfamily 2 group F member 1)
- NRP1 (neuropilin 1)
- OLFML3 (olfactomedin like 3)
- PCOLCE (procollagen C-endopeptidase enhancer)
- PDGFC (platelet derived growth factor C)
- PLPP3 (phospholipid phosphatase 3)
- PMP22 (peripheral myelin protein 22)
- POSTN (periostin)
- PPM1D (protein phosphatase, Mg2+/Mn2+ dependent 1D)
- PRR16 (proline rich 16)
- PRRX1 (paired related homeobox 1)
- PTGER2 (prostaglandin E receptor 2)
- PTX3 (pentraxin 3)
- RGL1 (ral guanine nucleotide dissociation stimulator like 1)
- RGS4 (regulator of G protein signaling 4)
- ROR1 (ROR family WNT receptor 1)
- SCCPDH (saccharopine dehydrogenase (putative))
- SEMA5A (semaphorin 5A)
- SEPTIN6 (septin 6)
- SPOCK1 (SPARC (osteonectin), cwcv and kazal like domains proteoglycan 1)
- SRGN (serglycin)
- STARD13 (StAR related lipid transfer domain containing 13)
- STC1 (stanniocalcin 1)
- SYNC (syncoilin, intermediate filament protein)
- TAGLN (transgelin)
- TBX3 (T-box transcription factor 3)
- TGFB1I1 (transforming growth factor beta 1 induced transcript 1)
- THY1 (Thy-1 cell surface antigen)
- TNFAIP6 (TNF alpha induced protein 6)
- TNS3 (tensin 3)
- TPM1 (tropomyosin 1)
- TRAM2 (translocation associated membrane protein 2)
- TSHZ1 (teashirt zinc finger homeobox 1)
- TUBA1A (tubulin alpha 1a)
- UGDH (UDP-glucose 6-dehydrogenase)
- VIM (vimentin)
- WNT5A (Wnt family member 5A)
- XYLT1 (xylosyltransferase 1)
- ZBTB38 (zinc finger and BTB domain containing 38)
- ZEB1 (zinc finger E-box binding homeobox 1)

Study: PMC5358385
